Organism: Homo sapiens
Source: ChEA3 tissue library, prostate
Content: genes co-expressed with the factor in samples of this tissue

Co-expressed genes (300):
TTC34, TRIM73, SLC1A6, LRRC74B, CCDC171, ASPA, CCDC30, CTC-281F24.3, OPRM1, CFAP221, ZNF333, USHBP1, RPH3A, ZC3H12D, NPAP1, TMEM213, RP11-454F8.2, RP11-44F14.1, AC000367.1, CTD-2311M21.2, ABCA9, ZNF555, CTCFL, SZT2, NUGGC,
PRDM5, SPATA6L, CROCCP3, P2RX4, PDE6A, AL365202.1, LIN28A, EFCAB6, OLA1P3, DRC3, TPRXL, IGFL4, POU5F2, ZNF619, KLF8, ZNF540, AP3B2, PINLYP, GALR1, RNPC3, TUT4, AC156455.2, HCAR1, ZNF670-ZNF695, TCEANC2,
NIBAN3, TMEM67, RP11-111M22.2, ZNF101, L3MBTL1, HTR3B, AP4S1, C12orf60, PATE4, SLFN12L, PRDM7, PCBP3, ZNF321P, CARD8, ZNF611, IGSF5, CHP2, SHE, ZFP14, IL12RB1, ZNF208, MORN3, ZNF713, FCRL5, DET1,
ANKS3, POC1B, RP11-229P13.2, AC007326.1, CTD-2554C21.2, TAC4, AL023806.1, RGR, MEFV, ZNF568, ZNF283, ARHGAP15, SHC4, THAP6, ZNF200, USP48, CTD-2245F17.3, RASGRP4, ATCAY, TMC2, PCDHGA8, AGO3, SLC13A4, MYOM3, FAM181B,
ZNF347, ZFP42, ITK, ABRAXAS1, ZFPM2, FAM106A, TMEM266, CAPS2, GADL1, FBXO42, SCN1A, SANBR, ZNF136, SPATA17, KCNA7, SCRG1, SLC52A1, KIF6, ZDHHC15, ZNF660, AC008914.1, NBPF10, C12orf76, ZNF383, ACTR3C,
NBPF3, LRCH3, ZNF225, MYO15A, KLHL6, FBXW12, SLC14A2, TNFRSF9, DELEC1, RP11-74M13.4, GABPB2, SLC7A14, TEX35, NANOG, TMEM78, AC010886.2, AMN1, CORIN, OPRD1, TPH2, SLC24A4, PTCHD1, RYR3, CD3G, MAGI2,
HINFP, SFXN5, RP5-1000K24.2, LHFPL5, GTF2IP7, WTIP, C5AR2, MBD5, SLC60A2, AJAP1, GIPR, ACP7, ZNF793, FGGY, XKR4, CIMIP5, TM2D1, RP11-680E19.1, GPR137C, RHD, MACROD2, CYB5R5, AP002962.1, C2orf92, INKA2,
PRDM14, RP11-308D16.2, ATAD2B, KCNC4, NOS1, GPALPP1, PCDHB16, CACNG8, ABHD12B, CECR2, TFAP4, RSRP1, WHAMMP3, CCDC40, TEX9, DZANK1, RP11-386I23.1, EFCAB5, SPEF2, ZNF445, ALG11, RP5-1063M23.3, POLN, GPLD1, ERVW-1,
NRIP2, CHRM5, SLC2A14, RNF216P1, ZNF470, LLNLF-173C4.1, ARL10, TBCK, AGO4, CEP89, DPY19L2P2, ADH4, ACSM2B, KIAA2012, TLCD3B, ACOT11, ADGRE2, HMGB3P9, HTRA4, ZNF891, ELMOD3, DOCK8-AS1, FBXO24, IDO2, LRRC2,
SLC2A3P2, BEAN1, SLC4A8, RP11-286N22.8, NBPF19, NXNL2, ONECUT3, ZNF8, IRAK1BP1, EFHC1, FBXL2, GTF2IRD2, PTBP2, RGMA, CCDC157, ZBTB8B, CSF2RA, BHMT, DPYD, PPP5D1P, AMY2B, AKR1B15, DRC8, S100PBP, TNIP3,
CD209, KIR3DX1, TMEM106A, MORN1, CATSPERG, THADA, RP11-182I10.1, ZNF667, EVI5, VWA5B1, ADCY2, TTC7B, PLEKHA5, NPHP3, SLC5A9, CYP27C1, LRRD1, CROCCP2, STARD9, ACSF3, PCDHA4, KCNV1, SEPTIN14, CEP112, LCN15,
NRDE2, ZNF224, ZNF439, GOLGA2P5, RAD51D, CASP10, INPP5B, ZNF234, PKD1L2, LY6G5B, NTRK3, KALRN, RP11-307A17.2, PXYLP1, SLC27A5, RP3-476K8.4, GSDMB, HSD17B2, MCM9, RP11-730A19.5, ODF2L, ZNF506, KLRD1, RPEP3, AC073333.1

Transcription factor: ZNF250 (zinc finger protein 250)
